# PMC4467679-12967 2015 546 MOESM2 ESM.csv--MARK3 MARK3

Organism: Homo sapiens
Source: Enrichr library Rummagene kinases
Set type: gene sets mined from supplementary tables of open-access papers
Resource: https://rummagene.com/

Genes (47):
ADAM12 CDC14B CDC14C COX6C CSK DUSP16 DUSP5 FGA FLI1 FLT4 FOXC1 GTF2B HDAC9 HDGF HSPE1 IFT54 LTA4H LTBP4 MED25 NR6A1 NRGN NRXN3 OCLN OGA ORC2
PAICS PDGFRA PDHX PICALM PLA2G2A PLCD1 PMPCB PSMB3 QKI RAB3B RP9 SH3YL1 SORBS1 STAT4 STRN3 SYTL4 TH TNFRSF10A TNFRSF10B TNFRSF10C TNFRSF10D ZNF451

Study: PMC4467679
